GOBP_ANTEROGRADE_AXONAL_TRANSPORT_OF_MITOCHONDRION
Homo sapiens, MSigDB 2026.2.Hs, GO biological process

anterograde axonal transport of mitochondrion

Exact source: GO:0098957

Members (5):
KIFC2, KIF5A, KIF5B, FEZ1, KIF5C
